# nonassociative learning

Organism: Macaca mulatta
Source: Gene Ontology annotations
Aspect: biological process
Evidence codes: IEA electronic annotation

A simple form of learning whereby the repeated presence of a stimulus leads to a change in the probability or strength of the response to that stimulus. There is no association of one type of stimulus with another, rather it is a generalized response to the environment.

Genes annotated directly (1):
- MAPK8IP2 (mitogen-activated protein kinase 8 interacting protein 2): involved in, IEA

Further genes annotated to more specific terms (1):
SHANK1

Identifier: GO:0046958
Synonyms: unconditional response
Parent terms: is a learning
Child terms with annotated genes: habituation (1)
